Relations of Homo sapiens TCP10L3 in curated interaction databases, through Pathway Commons

TCP10L3 interacts with APP (BioGRID) [PMID 21832049]; CCDC88C (BioGRID) [PMID 33961781]; CD2AP (BioGRID) [PMID 33961781]; EXOC7 (BioGRID) [PMID 33961781]; FBXO7 (BioGRID) [PMID 27503909]; GRIPAP1 (BioGRID) [PMID 33961781]; HMMR (BioGRID) [PMID 33961781]; KANK1 (BioGRID) [PMID 33961781]; MPRIP (BioGRID) [PMID 33961781]; NDE1 (BioGRID) [PMID 33961781]; NUMA1 (BioGRID) [PMID 33961781]; OR3A1 (BioGRID) [PMID 33961781]; POLR1B (BioGRID) [PMID 33961781]; POLR1D (BioGRID) [PMID 33961781]; PRPH (BioGRID) [PMID 33961781]; RABEP1 (BioGRID) [PMID 33961781]; RAI14 (BioGRID) [PMID 33961781]; SH3KBP1 (BioGRID) [PMID 33961781]; TCP10L2 (BioGRID) [PMID 26186194, 28514442, 33961781]; TMF1 (BioGRID) [PMID 33961781]; TRAF7 (BioGRID) [PMID 33961781]; UBC (BioGRID) [PMID 23314748].